Transcription factor: SP3 (Sp3 transcription factor)
Species: Homo sapiens
Database: ChEA3 tissue library, retina
Content: genes co-expressed with the factor in samples of this tissue

Co-expressed genes (300):
PHF20L1, CHD1, MTF2, FOXN2, DCAF16, RIF1, CPSF6, LRP6, N4BP2, SPAST, NAA16, UBR5, RBM12B, CAND1, PHF14, MED23, LCORL, RBBP4, PHIP, CREB1, ZSCAN23, RC3H2, PGAP1, TPR, ZBTB10,
ZMYM2, KDM5A, CCNT2, PKN2, DHX15, XRCC5, NSUN6, SREK1, EML4, KLHL23, TRIM33, YTHDC2, U2SURP, LCOR, ARL5B, NCBP1, SEPSECS, PMS1, PBRM1, CNTLN, SUV39H2, SMARCAD1, PDS5B, PDS5A, RFX3,
ZNF678, NFXL1, PTBP2, SACS, SLCO5A1, HNRNPU, CDH12P2, TBL1XR1, KIAA1586, MFN1, BCLAF1, NSD3, TTC21B, NIPBL, STAG1, ADGRA3, SKIL, AC092835.2, WRN, DHX9, WDR33, ZC3H12C, RB1CC1, MON2, CNTRL,
SF3B1, SOS2, NDUFAF7, MATR3, THUMPD2, TMPO, ITGB3BP, EMSY, PPWD1, FAM117B, TRIM13, CENPC, ZNF184, CEP85L, CEP97, NKTR, SMARCA5, ZNF852, TENT2, MPHOSPH9, RASA1, ZNF704, EPC2, SNAPC3, PURG,
ZNF138, KRIT1, PPP4R2, FUBP1, ZBTB41, BMS1P2, PANK3, BARD1, CCDC138, SRSF10, ATF7IP, PCF11, TRDMT1, ANKRD20A2P, ZFP69, CEP170, DPY19L2, ZNF655, NR2C2, SFPQ, NSD1, MED13L, PAPOLG, GPATCH2, ATM,
MAP3K7, PDE7A, CEP290, RP11-488L18.4, AKT3, FBXO30, INTS8, PUM2, AGFG1, AC125232.1, MIER3, ZNF644, CCDC88A, FAM76B, TCERG1, ZNF84, CEP83, ZMYM4, HP1BP3, RGS17, TFDP2, WDR27, SNX13, HNRNPR, RP4-777O23.3,
GCFC2, MASP2, PRPF40A, PRDM10, ZNF141, TRIM24, HECTD2, KCTD3, ACVR2B, ZNF718, BTAF1, RP11-295P9.13, FAM13B, NRARP, TAS2R64P, ALG10, LGR4, DNAJC24, TGFBR1, AC092881.1, CREBZF, ELOCP19, EZH2, TAS2R20, CCDC14,
UHRF2, ZNF292, TNKS, GPHRB, DENND4C, ZNF484, HNRNPH1, TAS2R14, NHLRC2, EIF3EP1, CAPRIN1, SLC10A7, NVL, RMDN2, ZC3H11A, ANKRD18EP, SASS6, KALRN, FANCC, ZFYVE16, CHD7, TUT4, LHX9, HAUS3, GRIP1,
EDRF1, GUF1, NUP54, DPY19L2P1, ZNF670, REV1, CEP78, ZNF197, LRRC40, CEPT1, CRACD, HNRNPLL, CSRNP3, TMEM218, ZSCAN12, RNF2, BDP1, C9orf72, WTAP, XPO1, PSPC1, DST, TAF1A, OSGEPL1, CCNJ,
TMEM170B, RP3-382I10.7, ANKRD50, C8orf44, TRMT13, ERCC6L2, RCOR3, KIF15, DHX36, MSL2, CCT6A2P, ZNF107, UBXN7, XRN1, RNF214, TAS2R10, NUP160, ZNF140, RP11-1023L17.1, MMP16, MARCHF6, SLC35E2A, ANAPC4, CEP57L1, SKIC3,
ADGRB3, PVRIG, DENND1B, TMEM181, CNOT2, PRP4K, CEP57, PHOSPHO2, RASGEF1B, MTCL3, TRAPPC11, GTF2H2C, SMC5, ZNF451, NUP35, PARD3, ANKRD36C, TTLL7, ADGRL2, MARCKS, TOPBP1, FRYL, MAGI1, FUT9, YEATS2,
RIMKLBP2, USP34, TUT7, MAP3K4, PROKR1, STOX2, TIA1, ENAH, CASD1, ANKRD20A1, EBLN2, KIAA1958, TRIM71, DCP2, P2RY1, ZNF518A, ZNF454, CCT6A3P, TMEM161B, AMER2, CBR4, EFCAB7, SECISBP2, TTC14, MEIS1
